# Eif3a

Organism: Mus musculus
Source: miEAA, NPInter mature

microRNAs (45):
mmu-miR-125b-2-3p, mmu-miR-126a-5p, mmu-miR-130b-3p, mmu-miR-138-1-3p, mmu-miR-154-3p, mmu-miR-155-5p, mmu-miR-1953, mmu-miR-196a-5p, mmu-miR-196b-5p, mmu-miR-203-3p, mmu-miR-208a-3p, mmu-miR-218-2-3p, mmu-miR-224-5p, mmu-miR-24-1-5p, mmu-miR-24-2-5p, mmu-miR-302a-3p, mmu-miR-30a-3p, mmu-miR-30b-3p, mmu-miR-30c-2-3p, mmu-miR-30d-5p, mmu-miR-30e-3p, mmu-miR-320-3p, mmu-miR-34b-3p, mmu-miR-34c-3p, mmu-miR-378a-3p,
mmu-miR-380-3p, mmu-miR-383-5p, mmu-miR-384-3p, mmu-miR-421-3p, mmu-miR-463-3p, mmu-miR-466f-3p, mmu-miR-483-3p, mmu-miR-505-3p, mmu-miR-509-3p, mmu-miR-582-3p, mmu-miR-653-5p, mmu-miR-673-3p, mmu-miR-674-3p, mmu-miR-687, mmu-miR-691, mmu-miR-692, mmu-miR-707, mmu-miR-743b-3p, mmu-miR-875-3p, mmu-miR-880-3p
